PMC9503228-12916 2022 2514 MOESM9 ESM.xlsx-RNA UP METH DOWN NO FILTER-Gene
Homo sapiens, Enrichr library Rummagene signatures

Study: PMC9503228
Set type: gene sets mined from supplementary tables of open-access papers
Resource: https://rummagene.com/

Labelled up (76):
- ABAT (4-aminobutyrate aminotransferase)
- ABLIM3 (actin binding LIM protein family member 3)
- ABR (ABR activator of RhoGEF and GTPase)
- ABTB1 (ankyrin repeat and BTB domain containing 1)
- ANO5 (anoctamin 5)
- APRT (adenine phosphoribosyltransferase)
- ARHGEF1 (Rho guanine nucleotide exchange factor 1)
- ARPC1A (actin related protein 2/3 complex subunit 1A)
- ATG2A (autophagy related 2A)
- ATP9A (ATPase phospholipid transporting 9A)
- BAZ2A (bromodomain adjacent to zinc finger domain 2A)
- CACNA2D3 (calcium voltage-gated channel auxiliary subunit alpha2delta 3)
- CACNA2D4 (calcium voltage-gated channel auxiliary subunit alpha2delta 4)
- CALD1 (caldesmon 1)
- CARHSP1 (calcium regulated heat stable protein 1)
- CCDC97 (coiled-coil domain containing 97)
- CDC42BPB (CDC42 binding protein kinase beta)
- CIITA (class II major histocompatibility complex transactivator)
- CLPB (ClpB family mitochondrial disaggregase)
- CMIP (c-Maf inducing protein)
- CPT1A (carnitine palmitoyltransferase 1A)
- CTDSPL (CTD small phosphatase like)
- CTNND1 (catenin delta 1)
- CTTN (cortactin)
- CUX1 (cut like homeobox 1)
- DNM3 (dynamin 3)
- EIF1 (eukaryotic translation initiation factor 1)
- ELOVL7 (ELOVL fatty acid elongase 7)
- ERGIC3 (ERGIC and golgi 3)
- F13A1 (coagulation factor XIII A chain)
- FSTL1 (follistatin like 1)
- GABBR1 (gamma-aminobutyric acid type B receptor subunit 1)
- HPCAL1 (hippocalcin like 1)
- INF2 (inverted formin 2)
- ITGA2B (integrin subunit alpha 2b)
- ITGB5 (integrin subunit beta 5)
- LIPA (lipase A, lysosomal acid type)
- LRP1 (LDL receptor related protein 1)
- MECR (mitochondrial trans-2-enoyl-CoA reductase)
- MFAP3L (microfibril associated protein 3 like)
- MGMT (O-6-methylguanine-DNA methyltransferase)
- MYOM2 (myomesin 2)
- NCLN (nicalin)
- NEU1 (neuraminidase 1)
- ORAI2 (ORAI calcium release-activated calcium modulator 2)
- PALLD (palladin, cytoskeletal associated protein)
- PARVB (parvin beta)
- PCSK6 (proprotein convertase subtilisin/kexin type 6)
- PGAP6 (post-GPI attachment to proteins 6)
- PHLPP2 (PH domain and leucine rich repeat protein phosphatase 2)
- PLAC8 (placenta associated 8)
- PML (PML nuclear body scaffold)
- POLE2 (DNA polymerase epsilon 2, accessory subunit)
- POLR3C (RNA polymerase III subunit C)
- PTPRA (protein tyrosine phosphatase receptor type A)
- RETREG2 (reticulophagy regulator family member 2)
- RHOF (ras homolog family member F, filopodia associated)
- RIN3 (Ras and Rab interactor 3)
- RNF19B (ring finger protein 19B)
- S100A10 (S100 calcium binding protein A10)
- SEC16A (SEC16 homolog A, endoplasmic reticulum export factor)
- SEC61A1 (SEC61 translocon subunit alpha 1)
- SERTAD2 (SERTA domain containing 2)
- SETD1B (SET domain containing 1B, histone lysine methyltransferase)
- SF3A1 (splicing factor 3a subunit 1)
- SLC39A3 (solute carrier family 39 member 3)
- SPARC (secreted protein acidic and cysteine rich)
- SPIRE1 (spire type actin nucleation factor 1)
- SRPRA (SRP receptor subunit alpha)
- ST8SIA1 (ST8 alpha-N-acetyl-neuraminide alpha-2,8-sialyltransferase 1)
- STIL (STIL centriolar assembly protein)
- TPM1 (tropomyosin 1)
- TSC2 (TSC complex subunit 2)
- TSPOAP1 (TSPO associated protein 1)
- ZNF496 (zinc finger protein 496)
- ZNF668 (zinc finger protein 668)
